Organism: Homo sapiens
Source: miEAA, miRTarBase mature

microRNAs (1):
hsa-miR-132-3p

microRNA set: TNFRSF17
